Organism: Homo sapiens
Source: Rat Genome Database Pathway Ontology annotations
Evidence codes: ISO sequence orthology; ISS sequence or structural similarity; TAS traceable author statement

Genes annotated directly (11):
- DAB1 (DAB adaptor protein 1): TAS PMID:12764038
- FYN (FYN proto-oncogene, Src family tyrosine kinase): ISO PMID:12778121
- ITGA3 (integrin subunit alpha 3): ISO PMID:15583703
- ITGB1 (integrin subunit beta 1): ISO PMID:15583703
- LRP8 (LDL receptor related protein 8): TAS PMID:19846452
- PAFAH1B1 (platelet activating factor acetylhydrolase 1b regulatory subunit 1): ISO PMID:17330141
- PAFAH1B2 (platelet activating factor acetylhydrolase 1b catalytic subunit 2): ISO PMID:17330141
- PAFAH1B3 (platelet activating factor acetylhydrolase 1b catalytic subunit 3): ISO PMID:17330141
- RELN (reelin): ISS PMID:12764038
- SRC (SRC proto-oncogene, non-receptor tyrosine kinase): TAS PMID:18237558
- VLDLR (very low density lipoprotein receptor): TAS PMID:12764038

Pathway: altered Reelin signaling pathway
Identifier: PW:0000390
Parent terms: is a Reelin signaling pathway; is a altered signaling pathway pertinent to the brain and nervous system; is a altered glycoprotein signaling pathway
